Organism: Homo sapiens
Source: Harmonizome dataset TISSUES Text-mining Tissue Protein Expression Evidence Scores
Set type: tissue
Association: protein-tissue associations from automated text-mining of biomedical literature
Measurement: association by text-mining

Genes (254):
CFTR, BRCA2, RAD51, SMAD4, PEX6, MUC4, MUC1, KRAS, ZNF462, NLRP2, NRAS, CLCA2, ST3GAL3, CLCA1, CLCA4, AKT1, USP11, ST3GAL4, VAMP5, CASP3, HRAS, MSLN, SPINK1, KCNT2, PRSS1,
ZG16B, BRCA1, FANCG, DYM, KCNT1, NEK9, EGFR, PARP1, RAD51C, WSB1, PFDN5, PROM1, FANCC, MPZL2, ANO1, TGFB1, KCNN4, GRP, NEK6, CDH1, TMPRSS15, TNFSF10, SLC26A2, CASP9, SSR2,
P2RY2, RNF8, PTPN13, LGALS1, KCNK5, TP53, KCNH5, CA2, CBX7, TNFRSF10C, ADAM9, CDH2, BAX, SMAD2, DCK, XRCC3, CA4, SEC61A1, KCNH2, XIAP, GIT2, CLDN4, FANCD2, SLC26A3, NANS,
C1GALT1C1, PSCA, ZCCHC7, P2RY6, CD24, LSM1, CDKN2A, MAL2, KRT18, CD44, NDRG1, TGFBR2, SLC26A5, S100A8, ERBB2, ADGRG1, PLCZ1, BCL2L1, NTS, CXCR4, DNMT3B, OCLN, TGFBR1, SON, RGS11,
SSTR5, B3GALNT1, SMAD7, SLC29A1, PRKD1, GRPR, CCND1, CD74, CEACAM6, REV1, ABCC3, TYMS, INSIG2, MIR10A, PRKDC, OGFR, CASP8, ANXA5, TFAP2A, IL6ST, XRCC2, COL14A1, OLFM4, CYTIP, GLI1,
NFKBIA, SST, MGMT, LAMP2, UPRT, PPAN-P2RY11, P2RY11, EPS8, SLC28A1, NMBR, EFNA3, RNASE1, MRPS7, HHIP, ABCC5, ABCC4, EXO1, SIM2, BRS3, EPCAM, FN1, MIR10B, IGHV3-30, MMP9, HOXA3,
SCGB1D1, ADAM8, SLC26A6, SKI, IDH3B, SSTR2, ZEB1, USP9X, MUC2, UCK2, PTCH1, CCNG1, SIM1, MMP2, ATR, RAP1B, CASP7, MEGF6, VEGFA, AGR2, RAD52, BUB1, ACVR1, TMSB10, S100A4,
BGN, KIF11, MIR210, MAZ, ATP6V0A1, CDKN1A, SYCN, CDK6, SFRP4, HOXB7, MNX1, GNE, FBXW7, CCNE1, HAVCR1, PCNA, NGF, LMAN1, CDX1, BEST1, MST1, RORC, RAD50, PAX4, CHPF,
S100G, SMAD3, SLC4A4, FRZB, EPHB2, MIR146A, IL2RG, P2RX4, NEUROG3, COL6A1, MAP2K3, DUOX2, RPE65, GLI2, HDAC3, MUC16, CAMK2B, FADD, ATF6, GLI3, P2RX1, ARHGEF1, CLDN3, RRM2, CIITA,
P2RX2, TYMP, TPI1, FXYD5, ACVR2A, E2F3, RNASEH2A, GLP1R, SFRP1, LGALS3BP, ADH1A, B4GALT6, ACVR1B, CDSN, PIGR, AQP8, LIG1, TFG, MDK, MNT, TNF, S100A9, CXCL8, ADA, ALOX12,
KAT5, EGR3, PSAP, PAFAH1B1

Set: pancreatic ductal adenocarcinoma cell line
